# negative regulation of RNA polymerase II transcription preinitiation complex assembly

Organism: Rattus norvegicus
Source: Gene Ontology annotations
Aspect: biological process
Evidence codes: ISO sequence orthology

Any process that stops, prevents, or reduces the frequency, rate or extent of RNA polymerase II transcriptional preinitiation complex assembly.

Genes annotated directly (2):
- Hmgb1 (high mobility group box 1): involved in, ISO
- Thra (thyroid hormone receptor alpha): involved in, ISO

Identifier: GO:0017055
Synonyms: down regulation of RNA polymerase II transcriptional preinitiation complex assembly; down-regulation of RNA polymerase II transcriptional preinitiation complex assembly; downregulation of RNA polymerase II transcriptional preinitiation complex assembly; negative regulation of RNA polymerase II transcriptional pre-initiation complex assembly; negative regulation of RNA polymerase II transcriptional pre-initiation complex biosynthesis; negative regulation of RNA polymerase II transcriptional preinitiation complex assembly
Parent terms: is a negative regulation of protein-containing complex assembly; is a regulation of RNA polymerase II transcription preinitiation complex assembly; is a negative regulation of transcription initiation by RNA polymerase II
Regulates: negatively regulates RNA polymerase II preinitiation complex assembly
